# paramesonephric duct of female, mesonephric portion

Organism: Mus musculus
Source: Alliance of Genome Resources curated wild-type expression
Aspect: anatomical structure

Genes expressed here (138):
- Actc1 (actin, alpha, cardiac muscle 1): (TS21, RNA in situ)
- Adamts5 (ADAM metallopeptidase with thrombospondin type 1 motif 5): (TS20, RNA in situ); (TS20, RNA in situ) PMID:21491542
- Akr1c12 (aldo-keto reductase family 1, member C12): (TS20, RNA in situ)
- Aldh1a2 (aldehyde dehydrogenase family 1, subfamily A2): (TS21, RNA in situ)
- Apcdd1 (adenomatosis polyposis coli down-regulated 1): (TS21, RNA in situ)
- Arl1 (ADP-ribosylation factor-like 1): (TS20, RNA in situ)
- Atp5mc1 (ATP synthase membrane subunit c locus 1): (TS21, RNA in situ)
- Bacc1 (BPTF associated chromatin complex component 1): (TS21, RNA in situ)
- C1qa (complement component 1, q subcomponent, alpha polypeptide): (TS20, RNA in situ)
- C1qbp (complement component 1, q subcomponent binding protein): (TS20, RNA in situ)
- C1qtnf2 (C1q and tumor necrosis factor related protein 2): (TS20, RNA in situ)
- C4b (complement C4B): (TS21, RNA in situ)
- Canx (calnexin): (TS21, RNA in situ)
- Carhsp1 (calcium regulated heat stable protein 1): (TS20, RNA in situ)
- Cbln4 (cerebellin 4 precursor protein): (TS20, RNA in situ)
- Cd24a (CD24a antigen): (TS20, RNA in situ) PMID:21491542; (TS20, RNA in situ)
- Cd2ap (CD2-associated protein): (TS21, RNA in situ)
- Cdh1 (cadherin 1): (TS21, immunohistochemistry) PMID:10395010
- Cdh11 (cadherin 11): (TS21, RNA in situ)
- Cdh4 (cadherin 4): (TS20, RNA in situ); (TS23, RNA in situ)
- Cdkn1a (cyclin dependent kinase inhibitor 1A): (TS21, RNA in situ)
- Cltrn (collectrin, amino acid transport regulator): (TS21, RNA in situ)
- Cnbp (cellular nucleic acid binding protein): (TS20, RNA in situ)
- Col18a1 (collagen, type XVIII, alpha 1): (TS20, RNA in situ)
- Col23a1 (collagen, type XXIII, alpha 1): (TS21, RNA in situ)
- Col6a1 (collagen, type VI, alpha 1): (TS20, RNA in situ); (TS23, RNA in situ)
- Col9a1 (collagen, type IX, alpha 1): (TS21, RNA in situ)
- Cthrc1 (collagen triple helix repeat containing 1): (TS20, RNA in situ) PMID:21491542; (TS20, RNA in situ)
- Cyp51 (cytochrome P450, family 51): (TS20, RNA in situ)
- Dag1 (dystroglycan 1): (TS20, RNA in situ)
- Ddt (D-dopachrome tautomerase): (TS21, RNA in situ)
- Ddx21 (DExD box helicase 21): (TS20, RNA in situ)
- Dnajc15 (DnaJ heat shock protein family (Hsp40) member C15): (TS21, RNA in situ)
- Dnm3os (dynamin 3, opposite strand): (TS21, RNA in situ)
- Dnmt1 (DNA methyltransferase 1): (TS23, RNA in situ); (TS22, RNA in situ)
- Edf1 (endothelial differentiation-related factor 1): (TS21, RNA in situ)
- Egfl6 (EGF-like-domain, multiple 6): (TS21, RNA in situ)
- Elavl1 (ELAV like RNA binding protein 1): (TS20, RNA in situ)
- Elob (elongin B): (TS21, RNA in situ)
- Elovl6 (ELOVL fatty acid elongase 6): (TS20, RNA in situ)
- Emilin1 (elastin microfibril interfacer 1): (TS21, RNA in situ)
- Enc1 (ectodermal-neural cortex 1): (TS21, RNA in situ)
- Fam53a (family with sequence similarity 53, member A): (TS20, RNA in situ)
- Farsb (phenylalanyl-tRNA synthetase, beta subunit): (TS20, RNA in situ)
- Fbn2 (fibrillin 2): (TS20, RNA in situ)
- Fbxo30 (F-box protein 30): (TS20, RNA in situ)
- Fgf15 (fibroblast growth factor 15): (TS23, RNA in situ); (TS20, RNA in situ)
- Fus (fused in sarcoma): (TS20, RNA in situ)
- Fyttd1 (forty-two-three domain containing 1): (TS20, RNA in situ)
- Gfra1 (glial cell line derived neurotrophic factor family receptor alpha 1): (TS21, RNA in situ)
- Gja1 (gap junction protein, alpha 1): (TS23, RNA in situ); (TS20, RNA in situ); 1 more
- Greb1 (gene regulated by estrogen in breast cancer protein): (TS20, RNA in situ)
- Gtf2f1 (general transcription factor IIF, polypeptide 1): (TS20, RNA in situ)
- Hoxb8 (homeobox B8): (TS23, RNA in situ)
- Hs3st3b1 (heparan sulfate (glucosamine) 3-O-sulfotransferase 3B1): (TS21, RNA in situ)
- Htra1 (HtrA serine peptidase 1): (TS21, RNA in situ)
- Igfbp2 (insulin-like growth factor binding protein 2): (TS21, RNA in situ)
- Iqcm (IQ motif containing M): (TS20, RNA in situ)
- Iqgap2 (IQ motif containing GTPase activating protein 2): (TS21, RNA in situ)
- Itgb7 (integrin beta 7): (TS20, RNA in situ)
- Jag1 (jagged 1): (TS20, RNA in situ)
- Kcnab1 (potassium voltage-gated channel, shaker-related subfamily, beta member 1): (TS21, RNA in situ)
- Kdm1a (lysine (K)-specific demethylase 1A): (TS22, RNA in situ)
- Kif5c (kinesin family member 5C): (TS21, RNA in situ)
- Kpna2 (karyopherin subunit alpha 2): (TS20, RNA in situ)
- Lamb1 (laminin B1): (TS20, RNA in situ); (TS20, RNA in situ) PMID:21491542
- Lef1 (lymphoid enhancer binding factor 1): (TS21, RNA in situ)
- Lgals1 (lectin, galactose binding, soluble 1): (TS21, RNA in situ)
- Lgr5 (leucine rich repeat containing G protein coupled receptor 5): (TS21, RNA in situ)
- Lhx1 (LIM homeobox protein 1): (TS21, RNA in situ); (TS23, RNA in situ); 1 more
- Limd2 (LIM domain containing 2): (TS20, RNA in situ)
- Lix1l (Lix1-like): (TS21, RNA in situ)
- Lmcd1 (LIM and cysteine-rich domains 1): (TS21, RNA in situ)
- Loxl1 (lysyl oxidase-like 1): (TS20, RNA in situ)
- Lrrc40 (leucine rich repeat containing 40): (TS20, RNA in situ)
- Ltbp1 (latent transforming growth factor beta binding protein 1): (TS23, RNA in situ); (TS20, RNA in situ)
- Macrod2 (mono-ADP ribosylhydrolase 2): (TS21, RNA in situ)
- Man1a2 (mannosidase, alpha, class 1A, member 2): (TS21, RNA in situ)
- Mbtps1 (membrane-bound transcription factor peptidase, site 1): (TS21, RNA in situ)
- Meg3 (maternally expressed 3): (TS21, RNA in situ)
- Meis1 (Meis homeobox 1): (TS20, RNA in situ)
- Mfap1b (microfibrillar-associated protein 1B): (TS20, RNA in situ)
- Mfap4 (microfibrillar-associated protein 4): (TS21, RNA in situ)
- Mrps23 (mitochondrial ribosomal protein S23): (TS21, RNA in situ)
- Mtap (methylthioadenosine phosphorylase): (TS20, RNA in situ); (TS20, RNA in situ) PMID:21491542
- Mup11 (major urinary protein 11): (TS21, RNA in situ)
- Mybpc1 (myosin binding protein C, slow-type): (TS21, RNA in situ)
- Nampt (nicotinamide phosphoribosyltransferase): (TS20, RNA in situ)
- Ncbp2 (nuclear cap binding protein subunit 2): (TS20, RNA in situ)
- Ndufa11 (NADH:ubiquinone oxidoreductase subunit A11): (TS21, RNA in situ)
- Nphp1 (nephronophthisis 1 (juvenile) homolog (human)): (TS21, RNA in situ)
- Npy (neuropeptide Y): (TS20, RNA in situ); (TS21, RNA in situ)
- Nuf2 (NUF2, NDC80 kinetochore complex component): (TS20, RNA in situ)
- Osr2 (odd-skipped related 2): (TS21, RNA in situ); (TS21, RNA in situ) PMID:21491542
- P4ha1 (procollagen-proline, 2-oxoglutarate 4-dioxygenase (proline 4-hydroxylase), alpha 1 polypeptide): (TS20, RNA in situ)
- Paics (phosphoribosylaminoimidazole carboxylase, phosphoribosylaminoribosylaminoimidazole, succinocarboxamide synthetase): (TS20, RNA in situ)
- Papss2 (3'-phosphoadenosine 5'-phosphosulfate synthase 2): (TS20, RNA in situ)
- Pcdh19 (protocadherin 19): (TS20, RNA in situ)
- Pcnt (pericentrin (kendrin)): (TS20, RNA in situ) PMID:21491542; (TS20, RNA in situ)
- Pcyox1 (prenylcysteine oxidase 1): (TS20, RNA in situ)
- Pdgfa (platelet derived growth factor, alpha): (TS21, RNA in situ)
- Pgam1 (phosphoglycerate mutase 1): (TS20, RNA in situ)
- Phlda2 (pleckstrin homology like domain, family A, member 2): (TS21, RNA in situ)
- Poldip2 (polymerase (DNA-directed), delta interacting protein 2): (TS20, RNA in situ)
- Prdm1 (PR domain containing 1, with ZNF domain): (TS21, RNA in situ)
- Prpf19 (pre-mRNA processing factor 19): (TS20, RNA in situ)
- Prss23 (serine protease 23): (TS21, RNA in situ)
- Psd2 (pleckstrin and Sec7 domain containing 2): (TS21, RNA in situ); (TS20, RNA in situ)
- Psmc2 (proteasome (prosome, macropain) 26S subunit, ATPase 2): (TS20, RNA in situ)
- Rad23b (RAD23 homolog B, nucleotide excision repair protein): (TS20, RNA in situ)
- Rbp1 (retinol binding protein 1, cellular): (TS21, RNA in situ)
- Rhoa (ras homolog family member A): (TS20, RNA in situ) PMID:21491542; (TS20, RNA in situ)
- Rif1 (replication timing regulatory factor 1): (TS20, RNA in situ)
- Riok2 (RIO kinase 2): (TS20, RNA in situ)
- Ror2 (receptor tyrosine kinase-like orphan receptor 2): (TS21, RNA in situ) PMID:24753105
- Rps9 (ribosomal protein S9): (TS21, RNA in situ)
- Sae1 (SUMO1 activating enzyme subunit 1): (TS20, RNA in situ)
- Sbspon (somatomedin B and thrombospondin, type 1 domain containing): (TS21, RNA in situ)
- Slc27a2 (solute carrier family 27 (fatty acid transporter), member 2): (TS21, RNA in situ)
- Slc3a1 (solute carrier family 3, member 1): (TS21, RNA in situ)
- Smarca5 (SNF2 related chromatin remodeling ATPase 5): (TS21, RNA in situ)
- Smoc2 (SPARC related modular calcium binding 2): (TS21, RNA in situ)
- Smu1 (smu-1 suppressor of mec-8 and unc-52 homolog (C. elegans)): (TS20, RNA in situ)
- Snrnp70 (small nuclear ribonucleoprotein 70 (U1)): (TS20, RNA in situ)
- Sox17 (SRY (sex determining region Y)-box 17): (TS21, RNA in situ)
- Svopl (SV2 related protein homolog (rat)-like): (TS20, RNA in situ)
- Tdrkh (tudor and KH domain containing protein): (TS21, RNA in situ)
- Tgfbi (transforming growth factor, beta induced): (TS20, RNA in situ); (TS21, RNA in situ)
- Tgfbr1 (transforming growth factor, beta receptor I): (TS21, RNA in situ) PMID:21491542; (TS21, RNA in situ)
- Tgm5 (transglutaminase 5): (TS21, RNA in situ)
- Tmem100 (transmembrane protein 100): (TS23, RNA in situ)
- Tmem147 (transmembrane protein 147): (TS21, RNA in situ) PMID:21491542; (TS21, RNA in situ)
- Trim35 (tripartite motif-containing 35): (TS21, RNA in situ)
- Unc5d (unc-5 netrin receptor D): (TS21, RNA in situ)
- Usp39 (ubiquitin specific peptidase 39): (TS20, RNA in situ)
- Wnt7a (WNT family member 7A): (TS21, RNA in situ)
- Wnt7b (WNT family member 7B): (TS20, RNA in situ)
- Ywhab (tyrosine 3-monooxygenase/tryptophan 5-monooxygenase activation protein, beta polypeptide): (TS20, RNA in situ)

Identifier: EMAPA:28937
Parent terms: part of mesonephros of female; part of paramesonephric duct of female
Child terms with annotated genes: epithelium of paramesonephric duct of female, mesonephric portion (1); mesenchyme of paramesonephric duct of female, mesonephric portion (2)
